# MP_ABNORMAL_DIGESTIVE_SYSTEM_MORPHOLOGY

Organism: Mus musculus
Source: MSigDB 2026.2.Mm, Mammalian Phenotype Ontology

any structural anomaly of the system dedicated to the mechanical, chemical, and enzymatic processing of food

Members (1230):
Tbx3, Sav1, Ncf1, Chrd, Col3a1, Il2ra, Gcsam, Slit3, Skor2, Krt15, Stat1, Snrnp27, Cdon, Xaf1, Snx27, Tgds, Ctnnbip1, Cyth3, Sox10, Gper1, Clcn3, Kdelr2, Eppin, Wnt10a, Ehbp1l1,
Gopc, Hsd17b3, Ldaf1, Myl9, Adamts6, Wnt3a, Pitpna, Clec7a, Slc26a9, Nr6a1, Smad1, Aqp12, E2f1, Fut7, Hnf1a, Bcl3, Irf6, Spink1, Itgb8, 4933434E20Rik, Il7r, Bdnf, Mlxipl, Ift172, Mbd6,
Foxl1, Rplp1, Tnfaip8, Tnfsf11, Kifbp, Grb2, Slc29a3, Arb2a, Prkg1, Ccdc39, E2f3, Eif2ak3, Pitx2, Rit1, Pierce1, Hic1, Dlx6, Bmp5, Fam20c, Arv1, Mbd4, Lefty2, Il13, Pdgfc, Guca2a,
Fbxl3, Gbp2b, Daw1, Cmip, Pou2af2, Sclt1, Aldh1a3, Pot1a, Nedd4, Nhlh2, Nkx3-2, Runx1t1, Strada, Prkar1a, Gad1, Nherf1, Fhit, Thg1l, Il19, Dpyd, Tmem8b, Pdpn, Asxl1, Amt, Nfkb1,
Ctnnb1, Chd8, Pnlip, Pou2f3, Smad2, Nfkb2, Slc38a4, Gcnt4, Btnl2, Sema6c, Pkhd1, Tnrc18, Cfap45, Ten1, Cgnl1, Gpc3, Mapk7, Mybphl, Clcnkb, Adcy9, Alkbh1, Fen1, Ip6k2, Gsdmd, T,
Fam20b, Csgalnact1, Calcrl, Cadps2, Cplane1, Ntn1, Btbd8, Sufu, Col11a1, B4galt1, Rcn3, Sall1, Trp53inp1, Dph1, Sec16a, Tgfb1, Dock2, Tbx6, Cpa1, Adamdec1, Enkur, Itgb7, Wdr11, Ift56, Hoxa2,
Rab25, Pfdn1, Il10rb, Ccpg1, Rbm22, Slc5a7, Pthlh, Atp7a, Smad7, Tff2, Ripk4, Dlg1, Car2, Prrx1, Cxcl13, Ybx3, Manba, Frem1, Errfi1, Snx10, Lhfpl2, Lif, Sh3pxd2a, Jag1, Kif7,
Agtr2, Gars1, Dchs1, Trim50, Ngfr, Ppia, Serpini2, Ap2b1, Rspo2, Atp4a, Cd207, Slc19a1, Hycc1, Plod3, Hoxc13, Foxj1, Ap2s1, Ptpn22, Edn1, Bmp4, Specc1l, Ffar3, Oca2, Khdrbs2, Esr2,
E330023G01Rik, Serpinf1, H13, Cbx2, Gbx2, Ripk1, Acot13, Percc1, Impa1, Aida, Elp1, Hoxc4, Afdn, Robo1, Fuz, Myo1a, Aicda, 1700034E13Rik, Clmp, Anp32b, Sos1, Misp, Hoxa11os, Zfp800, Myh11,
Cilk1, Eda, Mmp14, Arhgap29, Slc12a2, St6galnac1, Ndst4, Ttll3, Ctsd, Cramp1, Map1lc3b, Flt4, Insm1, Prickle1, Ubac2, Mcm4, Slmap, Lgr4, Sostdc1, Brca1, Vangl2, Hprt1, Kl, Crb2, Rab8a,
Ar, Bmp6, Gli2, Dhh, Pibf1, Cers1, B9d2, Zfp61, Ccng1, Mgat2, Runx1, Sall3, Aspscr1, Ptgs2, Furin, Kcnj2, Zg16, Sar1b, Adamts18, Slc24a3, Tfap2a, Gata6os, Sst, Rag2, Cnnm4,
Gimap5, Il5, Hoxd13, Trim71, Midn, Slit2, Hspg2, Gli3, Slc9a8, Dcn, Madcam1, Nsd2, Hoxa10, Pdgfa, Met, Lgals9, Mllt6, Edn3, Gata4, Pcgf3, Rxra, Chst11, Colgalt1, Lamc2, Hyal2,
Memo1, Thra, Itch, Gabrb3, Mn1, Aebp2, Dagla, Igf2bp1, Fbxl5, Megf8, Cox20, Rhbdf1, Lpo, Socs1, Nog, Pds5b, Fnip1, Mllt10, Rorc, Cntn1, Runx3, Hhip, Nckap1, Dyrk2, Smchd1,
Lrp2, Dnaaf4, Sestd1, Glce, Lrrc56, Hes1, Pax7, Rnf43, Atf4, Rnf144a, Yipf6, Dnm2, Tmem216, Slc9a2, Fas, Rttn, Gata3, Casp3, Mpl, Klf4, Ifit3, Pdgfra, Slc7a7, Epb41l5, Il4ra,
Il2rg, Dpp9, Slc36a1, Tlr2, Crbn, Pgbd5, Nr5a2, Sec23b, Fkbp4, Id2, Pglyrp1, Gnptab, Tlr4, Enpp3, Prkcz, Mmp2, Snx3, Crebbp, Slc13a4, Slc25a1, Hhat, Slc51a, Araf, Inpp5e, C4b,
Eya4, Gm14496, Hectd3, Dnah5, Slc22a4, Pomgnt1, Fat4, Ptgs1, Hand2, Axin2, Msh2, Nfkbia, Ptpn2, Tie1, Pex5, Mmut, Pgap1, Fpr2, Gsk3b, Lama3, Lmod1, Ccr2, Nabp2, Nlrp9b, Dsg3,
Nkx3-1, Slc44a4, Ift25, Abl1, Slc12a5, Ehf, Ncoa6, Dhrs3, Hpse2, Sytl2, Pax9, Plvap, Smad5, Stx2, Tdp2, Col19a1, Sumo1, Ppfibp1, Tbc1d32, Baz1a, Trappc10, Kynu, Mertk, Ighm, Kcnma1,
Ror2, Relb, Aqp3, Barx1, Acvr2a, Acan, Mark2, Edar, Carm1, Cckbr, Ptprc, Cftr, Katnal2, Was, Stk4, Tcof1, Jak3, Qrich1, Ppard, Pygo2, Pigv, Aire, Fgf9, Il7, Plet1,
Retnlb, Epcam, Arl6, Dsp, Creb3l2, Sdccag8, Itgav, Sulf2, Ada, Cyp26a1, Tfcp2l1, Gpa33, Atg16l1, Sfn, Fut8, Camsap3, Sgk3, Focad, Tcirg1, Man2b1, Got2, Klf5, Luzp1, Morc2a, Spta1,
Myo6, Atl1, Ihh, Cep135, Scmh1, Spry2, Pepd, Trp53, Ddx10, 1700093K21Rik, Hs2st1, Pgc, Tnfrsf13b, Atp6v0a1, Vsig1, Otx2, Ptp4a2, Spred2, Hoxd12, Itpkb, Nfib, Wrn, Nucks1, Gdnf, Col4a4,
Tcf7l2, Krt14, Hlx, Cd63, Nod2, Smad3, Bcam, Lasp1, Cbfa2t2, Csrnp1, Sinhcaf, Hoxa13, Zfhx4, Abcc4, Il17re, Sash3, Map3k14, Shox2, Slc10a2, Trim31, Shfl, Mgst2, Elf3, Krt16, Crb3,
Fgfr3, Asph, Mogs, Neurog3, Ermp1, Loxl1, Krt36, Ltb, Foxa2, Slc6a4, C3, Setd5, Efnb1, Satb2, Efna5, Nf1, Ccl28, Pigr, Men1, Pglyrp3, Cep97, Top3b, Abcb1a, Lep, Nos1,
Prkcd, Ulk4, Mnx1, Plagl2, Nprl3, Ccr6, Cyp2c70, Cdkn1a, Ezr, Tll1, Pycard, Sirt1, Flna, Tgfb2, Kif16b, Tmem248, Fbxo11, Zfp568, Pnn, Gnai2, Muc5ac, Il22, Hs3st3a1, Cir1, Nlrp6,
Klrb1, Fndc4, Loxl3, Birc3, Cpne7, Foxp3, A4gnt, Gpr35, Pls1, Bmerb1, Amelx, Sox9, Jag2, Tnfrsf11a, Sall4, Axin1, Arhgap17, Casp2, Chtop, Apc, Npr2, Wasf1, Spdef, Cldn15, Gkn2,
Lyn, Tns3, Rrm2b, Lta, Tiparp, Cc2d2a, Gnrh1, Nbea, Dzip1l, Ski, Disp1, Mex3a, Vipr1, Bmp1, Ush1c, Gcgr, Muc13, Atp5if1, Bpnt2, Alpl, Nr1h4, Dst, Il25, Inha, Sox11,
Ednrb, Krt13, Pik3cd, Bhlha15, Ltbp4, Pgap2, Slc39a5, Ece1, Gnrhr, Mnt, Trps1, Ak4, Igkc, Ankrd48, Raph1, Map3k8, Trp63, Inhba, Rere, Tff1, Htr2a, Col4a2, Il6st, Slc49a4, Drg1,
Phc1, Dennd5b, Mir139, Tox, Fgf18, Muc19, Btbd7, Gt(ROSA)26Sor, Gata5, Cyld, Kitl, Bcr, Iqgap1, Foxc1, Mixl1, Coro1c, Atp8a2, Ovol2, Rigi, Lypd8, Uqcrh, Rapgef2, Mcm2, Jmjd6, Wasf2,
Slc35a3, Bscl2, Dlx2, Slc9a1, Or1e32, Trpv5, Muc2, Shh, Pcnt, Dnai3, Tmem107, Nat8f5, Hesx1, Invs, Dnah11, St14, Enpp7, Krt6b, Dlx5, Dnaaf2, Fgf20, Rfng, Mad2l2, Ednra, Upf3b,
Tomm6, Car9, Cited2, Hoxa3, Igsf3, Ptk2, Dnmt3b, Wnt10b, Rela, Slc4a4, Fbxw20, Rnase6, Gcnt3, Top2b, Chd7, Mvk, Rel, Slc9a3, Hs3st3b1, Actn4, Sytl1, Txnip, Slc40a1, Tns2, Crkl,
Rogdi, Rnf135, Unk, Kat6a, Smarcad1, Tmem67, Mmp9, Clps, Apaf1, Cdkn1c, Isl1, Cdk13, Myh10, B3gnt6, Rdh10, Icos, Zmynd11, Bicc1, Pxn, Dio1, Cybb, Mks1, Gpx7, Kras, Fgfr1op2,
Vcl, Sgpl1, Bnc2, Adam17, Angpt2, Sptbn1, Myc, Polb, Runx2, Dnal1, Foxn3, Rasa1, Man2c1, 6820408C15Rik, Myo5b, Fgl2, Ccr7, Chrnb1, Twist1, Hnrnpa1, Pten, Wnt9b, Gpr39, Gatm, Fign,
Ephb2, Cnr2, Rpgrip1l, Dmd, Bcl6, Erlin1, Tle4, Prox1, Cyp51, Rc3h1, Rnf186, Dhrs7b, Fpr3, Fgf10, Zranb1, Dhcr7, Kbtbd12, Mgat4d, Fzd5, Rnf20, Esrp1, Fzd2, Rnase4, Lamb3, Nme2,
Ercc5, Pbx1, Greb1l, Srrm1, Foxp4, Pcsk1, Entpd8, Irag1, Ttc7, Sec24d, Cd36, Hmga2, Lat, Cx3cr1, Camkv, Tctn2, Krt6a, Cyp4f14, Cxcr5, Trp53bp2, Plau, Fut1, Cfc1, Ret, Pot1b,
Pabir2, Tff3, Wdfy3, Hnf1b, Evc2, Ep300, Rab39b, Ica1l, Smtn, Abcb4, Nkx6-3, Col7a1, Aebp1, Pgm3, Lipa, Sgta, Rnase13, Wdr35, Gldc, Tmem132a, Cldn18, Mmp7, Golgb1, Angptl4, Irak3,
Braf, Ryk, Socs2, Hacd1, Mmp15, Pglyrp4, E2f4, Nfix, Tmigd1, Slc26a3, Kif20b, Pramel12, Foxc2, Pdx1, Slfn14, Dync2i1, Cyrib, Prss3b, Tac2, Sox4, Tuba1a, Cyp19a1, Ibsp, Kit, Slc27a4,
Slc39a9, Keap1, Actg2, Psph, Gdf11, Stk11, Tedc2, Galnt3, Ocln, Tmcc2, Slc9a4, Zfp950, Tspan32, Sox2, Sox5, Dact1, Traf6, Tbx10, Hgs, Nuak2, Fst, Prdm16, Qprt, Sim2, Ccne1,
Usp22, Cdx2, Pyroxd1, Phrf1, Foxf2, Haao, Lama5, Stpg4, P2ry13, Mycn, Hdac2, Mcoln1, B9d1, Tbx2, Chuk, Smoc2, Gabpb2, Meox2, Rufy3, Shroom3, Leat1, Tcf7l1, Dspp, Pax3, Dio2,
Gpc6, Fermt1, Ppargc1a, Snai2, Neurod1, Itgb4, Anxa1, Tent5c, Vamp8, Lhcgr, Lgr5, Fem1a, Fgfr2, Efemp1, Tes, Nsun2, Traf3ip2, Pkd1, Zic3, Macroh2a2, Dync2h1, Nxn, Gab1, Wdr19, Adgra2,
Pcsk5, Ldb1, Col27a1, Stac3, Tmpo, Gfus, Ubn2, Vegfa, Cbfb, Pan3, Pglyrp2, Itga4, Pck2, Tfr2, Eya1, Rgs1, Atp2a2, Ift140, Vps4a, Ptch1, Ireb2, Fras1, Slc26a2, Prkdc, Sox17,
Peli1, Wdpcp, Trim28, Wiz, Inpp5d, Dnase1l2, Abhd11, Tlr7, Nkx2-3, Hrh2, Tmem258, Foxn1, Or1e1c, Rph3al, Pax6, Six1, Msx1, Efnb2, Reg3g, Bmp7, Hecw2, Pitx1, Wrnip1, Reln, Fasl,
Fam227b, Ptk6, Tbl1xr1, Atp4b, Tgfb3, Akr1b8, Ppt2, Zfp398, Tlr5, Alx1, Vax1, Slc35d1, Cartpt, Hr, Clspn, Slc17a8, Pth1r, Tlx2, Krt4, Pals2, Polm, Agr2, Ltbr, Wbp11, Fads2,
Foxi3, Erbb3, Nosip, Plxnd1, Folr1, Krt8, Nfil3, Man2a1, Cacnb4, Lrp6, Sharpin, Rax, Cxadr, Ptov1, Cacna1s, Capn6, Per2, Polg, Pds5a, Gfra1, Kcnj13, Trp73, Sgo1, Six2, Spib,
Vsig10l, Ccn2, Thbs1, Odad2, Nfic, Car6, Gfra2, Tet1, Srpk3, Chsy1, Slc32a1, Gucy1b1, Slc5a1, Tnfrsf1a, Ift122, Ptpn6, Cd79b, Tecr, Gas2l2, Sppl2a, Ctrc, Tapt1, Rpl38, Rgl1, Nodal,
Tnip1, Lepr, Recql4, Kcnj8, Celsr3, Sox18, Glp2r, Pak1ip1, Inava, Ccp110, Adamts3, Tert, Ift88, Fads6, Smoc1, Mir155, Col2a1, Nrip1, Pcsk6, Marveld2, Tgfbr3, Ppfibp2, Lrrc32, Tulp3, Tvp23b,
Il2, Gsc, Kcne1, Cask, Myd88, Bud13, Clec1b, Grhl3, Sqstm1, Kcnn4, Foxf1, Schip1, Cel, Qsox1, Kdf1, Psmb11, Crim1, Egfr, Pzp, Fgfr1, Zic2, Lmna, Vdr, Pkd2, Mir10b,
Heph, Smad4, Large1, Fbxw7, Rbpms, Gucy2c, Ikzf1, C1qtnf1, Lipe, Sp8, Pdcd6ip, Slc10a1, Kcnq1, Xpnpep1, Myoz1, Tk1, Slc4a2, Tnf, Crk, Glg1, Hsd11b2, Jam3, Dnaaf11, Nubp2, Dlx1,
Fam3d, Terc, Ift27, Cyp27a1, Il9, Gpx1, Uggt2, Pkdcc, Chrna3, Mmachc, Zeb1, Gas8, Wipf1, Fzd4, Plg, Krt5, Cys1, Cdk20, Trh, Tbx1, Wnt5a, Kcne2, Papss2, Col1a1, Foxe1,
Vwf, Ffar2, Bcl2, Fendrr, Ppox, Ryr1, Fhip1b, Vamp4, Twsg1, Aff3, Prox2, Ranbp17, Pip, Ace2, Prtg, Fdx2, Cyp7a1, Nup35, Il10, Ckap5, Lhx8, Mmp21, Cyp8b1, Pkd1l1, Dynll1,
Gast, Tmem209, Arid5b, Kif26a, Il4, Sc5d, Ap1m2, Agpat2, Npat, Tshz1, Gskip, Soat2, Tbx22, Ica1, Cplane2, Entpd2, Ceacam1, Gjb3, Kiss1r, Rab34, Ahr, Gas1, Rims4, Osr2, Tm6sf2,
Pou2af1, Cgn, Nkx2-1, Rad23b, Foxh1

Exact source: MP:0000462
